resistance to chemicals: decreased (Congo Red) (part 2 of 3)
Saccharomyces cerevisiae S288C, Saccharomyces Genome Database phenotype annotations

Parent terms: is a resistance to chemicals: decreased

Genes whose perturbation gives this phenotype, continued:
- KAR3: null, systematic mutation set, 1 on a scale of 1 to 3, where 3 indicates the highest sensitivity; growth < wt but > slt2 null PMID:26341223
- KES1: null, systematic mutation set, 2 on a scale of 1 to 3, where 3 indicates the highest sensitivity; sensitivity similar to a slt2 nul PMID:26341223
- KEX2: null, systematic mutation set, 2 on a scale of 1 to 3, where 3 indicates the highest sensitivity; sensitivity similar to a slt2 nul PMID:26341223
- KIP1: null, systematic mutation set, 1 on a scale of 1 to 3, where 3 indicates the highest sensitivity; growth < wt but > slt2 null PMID:26341223
- KRE2: null, systematic mutation set, 2 on a scale of 1 to 3, where 3 indicates the highest sensitivity; sensitivity similar to a slt2 nul PMID:26341223
- KRE6 (beta-glucan synthesis-associated protein KRE6): null, systematic mutation set, 2 on a scale of 1 to 3, where 3 indicates the highest sensitivity; sensitivity similar to a slt2 nul PMID:26341223
- KTI12 (Kti12p): null, systematic mutation set, 3 on a scale of 1 to 3, where 3 indicates the highest sensitivity; sensitivity > slt2 null PMID:26341223
- KTR6: null, systematic mutation set, 2 on a scale of 1 to 3, where 3 indicates the highest sensitivity; sensitivity similar to a slt2 nul PMID:26341223
- KXD1: null, systematic mutation set, 1 on a scale of 1 to 3, where 3 indicates the highest sensitivity; growth < wt but > slt2 null PMID:26341223
- LAS21: null, systematic mutation set, 3 on a scale of 1 to 3, where 3 indicates the highest sensitivity; sensitivity > slt2 null PMID:26341223
- LDB19: null, systematic mutation set, 3 on a scale of 1 to 3, where 3 indicates the highest sensitivity; sensitivity > slt2 null PMID:26341223
- LEA1: null, classical genetics PMID:21810245; null, systematic mutation set, 1 on a scale of 1 to 3, where 3 indicates the highest sensitivity; growth < wt but > slt2 null PMID:26341223
- LEM3: null, systematic mutation set, 1 on a scale of 1 to 3, where 3 indicates the highest sensitivity; growth < wt but > slt2 null PMID:26341223
- LEO1: null, systematic mutation set, 1 on a scale of 1 to 3, where 3 indicates the highest sensitivity; growth < wt but > slt2 null PMID:26341223
- LGE1: null, systematic mutation set, 1 on a scale of 1 to 3, where 3 indicates the highest sensitivity; growth < wt but > slt2 null PMID:26341223
- LOA1 (lysophosphatidic acid acyltransferase LOA1): null, systematic mutation set, 1 on a scale of 1 to 3, where 3 indicates the highest sensitivity; growth < wt but > slt2 null PMID:26341223
- LRP1: null, systematic mutation set, 2 on a scale of 1 to 3, where 3 indicates the highest sensitivity; sensitivity similar to a slt2 nul PMID:26341223; null, classical genetics, permissive temperature (30°C), hypersensitive; growth significantly restored by addition of 1M sorbitol PMID:33439673
- LRS4: null, systematic mutation set, 2 on a scale of 1 to 3, where 3 indicates the highest sensitivity; sensitivity similar to a slt2 nul PMID:26341223
- LTV1: null, systematic mutation set, 3 on a scale of 1 to 3, where 3 indicates the highest sensitivity; sensitivity > slt2 null PMID:26341223
- MAF1: null, systematic mutation set, 1 on a scale of 1 to 3, where 3 indicates the highest sensitivity; growth < wt but > slt2 null PMID:26341223
- MAY24: null, systematic mutation set, 1 on a scale of 1 to 3, where 3 indicates the highest sensitivity; growth < wt but > slt2 null PMID:26341223
- MBP1: null, homozygous diploid PMID:34346754
- MCD1: conditional, classical genetics, permissive temperature (30°C), highly sensitive to Congo red, a chitin intercalator PMID:33683362
- MCK1 (serine/threonine/tyrosine protein kinase MCK1): null, systematic mutation set, 1 on a scale of 1 to 3, where 3 indicates the highest sensitivity; growth < wt but > slt2 null PMID:26341223
- MCT1: null, systematic mutation set, 1 on a scale of 1 to 3, where 3 indicates the highest sensitivity; growth < wt but > slt2 null PMID:26341223
- MET18: null, systematic mutation set, 1 on a scale of 1 to 3, where 3 indicates the highest sensitivity; growth < wt but > slt2 null PMID:26341223
- MET22: null, systematic mutation set, 1 on a scale of 1 to 3, where 3 indicates the highest sensitivity; growth < wt but > slt2 null PMID:26341223
- MGA2: null, systematic mutation set, 1 on a scale of 1 to 3, where 3 indicates the highest sensitivity; growth < wt but > slt2 null PMID:26341223
- MIT1: null, systematic mutation set, 1 on a scale of 1 to 3, where 3 indicates the highest sensitivity; growth < wt but > slt2 null PMID:26341223
- MKC7: null, systematic mutation set, 1 on a scale of 1 to 3, where 3 indicates the highest sensitivity; growth < wt but > slt2 null PMID:26341223
- MMR1: null, systematic mutation set, 1 on a scale of 1 to 3, where 3 indicates the highest sensitivity; growth < wt but > slt2 null PMID:26341223
- MMS1: null, systematic mutation set, 1 on a scale of 1 to 3, where 3 indicates the highest sensitivity; growth < wt but > slt2 null PMID:26341223
- MMS22: null, classical genetics PMID:25534857; null, systematic mutation set, 3 on a scale of 1 to 3, where 3 indicates the highest sensitivity; sensitivity > slt2 null PMID:26341223
- MNN10: null, systematic mutation set, 1 on a scale of 1 to 3, where 3 indicates the highest sensitivity; growth < wt but > slt2 null PMID:26341223
- MNN11: null, systematic mutation set, 3 on a scale of 1 to 3, where 3 indicates the highest sensitivity; sensitivity > slt2 null PMID:26341223
- MNN2: null, systematic mutation set, 3 on a scale of 1 to 3, where 3 indicates the highest sensitivity; sensitivity > slt2 null PMID:26341223
- MON1: null, systematic mutation set, 1 on a scale of 1 to 3, where 3 indicates the highest sensitivity; growth < wt but > slt2 null PMID:26341223
- MRH1: null, systematic mutation set, 1 on a scale of 1 to 3, where 3 indicates the highest sensitivity; growth < wt but > slt2 null PMID:26341223
- MRPL35: null, systematic mutation set, 1 on a scale of 1 to 3, where 3 indicates the highest sensitivity; growth < wt but > slt2 null PMID:26341223
- MRPL51: null, systematic mutation set, 1 on a scale of 1 to 3, where 3 indicates the highest sensitivity; growth < wt but > slt2 null PMID:26341223
- MRT4: null, systematic mutation set, 2 on a scale of 1 to 3, where 3 indicates the highest sensitivity; sensitivity similar to a slt2 nul PMID:26341223
- MSG5: null, classical genetics PMID:14703512
- MSN5: null, systematic mutation set, 2 on a scale of 1 to 3, where 3 indicates the highest sensitivity; sensitivity similar to a slt2 nul PMID:26341223
- MSY1: null, systematic mutation set, 1 on a scale of 1 to 3, where 3 indicates the highest sensitivity; growth < wt but > slt2 null PMID:26341223
- MTC1: null, systematic mutation set, 2 on a scale of 1 to 3, where 3 indicates the highest sensitivity; sensitivity similar to a slt2 nul PMID:26341223
- MTC7: null, systematic mutation set, 1 on a scale of 1 to 3, where 3 indicates the highest sensitivity; growth < wt but > slt2 null PMID:26341223
- MTQ2: null, systematic mutation set, 1 on a scale of 1 to 3, where 3 indicates the highest sensitivity; growth < wt but > slt2 null PMID:26341223
- MVB12: null, systematic mutation set, 2 on a scale of 1 to 3, where 3 indicates the highest sensitivity; sensitivity similar to a slt2 nul PMID:26341223
- NAB6: null, classical genetics, viable but substantially growth impaired in the presence of high concentrations of Congo red PMID:36862555
- NBP2: null, systematic mutation set, 2 on a scale of 1 to 3, where 3 indicates the highest sensitivity; sensitivity similar to a slt2 nul PMID:26341223
- NCS2: null, systematic mutation set, 1 on a scale of 1 to 3, where 3 indicates the highest sensitivity; growth < wt but > slt2 null PMID:26341223
- NCS6: null, systematic mutation set, 2 on a scale of 1 to 3, where 3 indicates the highest sensitivity; sensitivity similar to a slt2 nul PMID:26341223
- NEW1: null, systematic mutation set, 1 on a scale of 1 to 3, where 3 indicates the highest sensitivity; growth < wt but > slt2 null PMID:26341223
- NGG1 (histone acetyltransferase NGG1): null, systematic mutation set, 1 on a scale of 1 to 3, where 3 indicates the highest sensitivity; growth < wt but > slt2 null PMID:26341223; null, classical genetics PMID:27112564
- NHA1: null, systematic mutation set, 2 on a scale of 1 to 3, where 3 indicates the highest sensitivity; sensitivity similar to a slt2 nul PMID:26341223
- NHX1: null, systematic mutation set, 2 on a scale of 1 to 3, where 3 indicates the highest sensitivity; sensitivity similar to a slt2 nul PMID:26341223
- NIP100: null, systematic mutation set, 1 on a scale of 1 to 3, where 3 indicates the highest sensitivity; growth < wt but > slt2 null PMID:26341223
- NPT1: null, systematic mutation set, 3 on a scale of 1 to 3, where 3 indicates the highest sensitivity; sensitivity > slt2 null PMID:26341223
- NUM1: null, systematic mutation set, 1 on a scale of 1 to 3, where 3 indicates the highest sensitivity; growth < wt but > slt2 null PMID:26341223
- OPI1 (transcriptional regulator OPI1): null, systematic mutation set, 3 on a scale of 1 to 3, where 3 indicates the highest sensitivity; sensitivity > slt2 null PMID:26341223
- OPI11: null, systematic mutation set, 1 on a scale of 1 to 3, where 3 indicates the highest sensitivity; growth < wt but > slt2 null PMID:26341223
- OPI7: null, systematic mutation set, 1 on a scale of 1 to 3, where 3 indicates the highest sensitivity; growth < wt but > slt2 null PMID:26341223
- OPI9: null, classical genetics PMID:21810245
- OPT2: null, systematic mutation set, 1 on a scale of 1 to 3, where 3 indicates the highest sensitivity; growth < wt but > slt2 null PMID:26341223
- OST3: null, systematic mutation set, 2 on a scale of 1 to 3, where 3 indicates the highest sensitivity; sensitivity similar to a slt2 nul PMID:26341223; null, classical genetics, growth in the presence of Congo red is severely impaired PMID:28598353
- OST6: null, classical genetics, growth in the presence of Congo red is mildly impaired PMID:28598353
- PAC11: null, systematic mutation set, 1 on a scale of 1 to 3, where 3 indicates the highest sensitivity; growth < wt but > slt2 null PMID:26341223
- PAC2: null, systematic mutation set, 1 on a scale of 1 to 3, where 3 indicates the highest sensitivity; growth < wt but > slt2 null PMID:26341223
- PAF1 (Paf1p): null, classical genetics PMID:25534857; null, systematic mutation set, 2 on a scale of 1 to 3, where 3 indicates the highest sensitivity; sensitivity similar to a slt2 nul PMID:26341223
- PAM1: null, systematic mutation set, 2 on a scale of 1 to 3, where 3 indicates the highest sensitivity; sensitivity similar to a slt2 nul PMID:26341223
- PAP2: null, systematic mutation set, 3 on a scale of 1 to 3, where 3 indicates the highest sensitivity; sensitivity > slt2 null PMID:26341223
- PCT1: null, systematic mutation set, 1 on a scale of 1 to 3, where 3 indicates the highest sensitivity; growth < wt but > slt2 null PMID:26341223
- PDR10: null, classical genetics PMID:19452121
- PEP12: null, systematic mutation set, 3 on a scale of 1 to 3, where 3 indicates the highest sensitivity; sensitivity > slt2 null PMID:26341223
- PEP3: null, systematic mutation set, 3 on a scale of 1 to 3, where 3 indicates the highest sensitivity; sensitivity > slt2 null PMID:26341223
- PEP5: null, systematic mutation set, 3 on a scale of 1 to 3, where 3 indicates the highest sensitivity; sensitivity > slt2 null PMID:26341223
- PEP7: null, systematic mutation set, 1 on a scale of 1 to 3, where 3 indicates the highest sensitivity; growth < wt but > slt2 null PMID:26341223
- PFD1: null, systematic mutation set, 1 on a scale of 1 to 3, where 3 indicates the highest sensitivity; growth < wt but > slt2 null PMID:26341223
- PHO5: null, systematic mutation set, 1 on a scale of 1 to 3, where 3 indicates the highest sensitivity; growth < wt but > slt2 null PMID:26341223
- PIG1: null, systematic mutation set, 1 on a scale of 1 to 3, where 3 indicates the highest sensitivity; growth < wt but > slt2 null PMID:26341223
- PIN4: null, systematic mutation set, 1 on a scale of 1 to 3, where 3 indicates the highest sensitivity; growth < wt but > slt2 null PMID:26341223
- PMP3: null, systematic mutation set, 2 on a scale of 1 to 3, where 3 indicates the highest sensitivity; sensitivity similar to a slt2 nul PMID:26341223
- PMT2: null, systematic mutation set, 3 on a scale of 1 to 3, where 3 indicates the highest sensitivity; sensitivity > slt2 null PMID:26341223; null, classical genetics, growth in the presence of Congo red is severely impaired PMID:28598353
- PPG1: null, classical genetics PMID:20347764; null, classical genetics, glucose-replete | post-diauxic, decreased resistance to Congo red, possibly resulting from increased chitin accumulation in the cell PMID:38452140
- PPM1: null, systematic mutation set, 1 on a scale of 1 to 3, where 3 indicates the highest sensitivity; growth < wt but > slt2 null PMID:26341223
- PPQ1: null, systematic mutation set, 2 on a scale of 1 to 3, where 3 indicates the highest sensitivity; sensitivity similar to a slt2 nul PMID:26341223
- PPS1: null, systematic mutation set, 3 on a scale of 1 to 3, where 3 indicates the highest sensitivity; sensitivity > slt2 null PMID:26341223
- PPZ2: null, systematic mutation set, 2 on a scale of 1 to 3, where 3 indicates the highest sensitivity; sensitivity similar to a slt2 nul PMID:26341223
- PRO2: null, systematic mutation set, 1 on a scale of 1 to 3, where 3 indicates the highest sensitivity; growth < wt but > slt2 null PMID:26341223
- PRR2: null, systematic mutation set, 2 on a scale of 1 to 3, where 3 indicates the highest sensitivity; sensitivity similar to a slt2 nul PMID:26341223
- PRS5: null, systematic mutation set, 2 on a scale of 1 to 3, where 3 indicates the highest sensitivity; sensitivity similar to a slt2 nul PMID:26341223
- PSD1 (phosphatidylserine decarboxylase 1): null, systematic mutation set, 1 on a scale of 1 to 3, where 3 indicates the highest sensitivity; growth < wt but > slt2 null PMID:26341223
- PSD2: null, systematic mutation set, 1 on a scale of 1 to 3, where 3 indicates the highest sensitivity; growth < wt but > slt2 null PMID:26341223
- PSP1: null, systematic mutation set, 2 on a scale of 1 to 3, where 3 indicates the highest sensitivity; sensitivity similar to a slt2 nul PMID:26341223
- PTC1: null, classical genetics PMID:20347764; null, classical genetics PMID:20447276; null, classical genetics PMID:25088474; 2 more
- PTP2: null, systematic mutation set, 3 on a scale of 1 to 3, where 3 indicates the highest sensitivity; sensitivity > slt2 null PMID:26341223
- PUF6: null, systematic mutation set, 1 on a scale of 1 to 3, where 3 indicates the highest sensitivity; growth < wt but > slt2 null PMID:26341223
- RAD18 (E3 ubiquitin-protein ligase RAD18): null, systematic mutation set, 2 on a scale of 1 to 3, where 3 indicates the highest sensitivity; sensitivity similar to a slt2 nul PMID:26341223
- RAD27: null, systematic mutation set, 2 on a scale of 1 to 3, where 3 indicates the highest sensitivity; sensitivity similar to a slt2 nul PMID:26341223
- RCE1 (CAAX prenyl protease): null, systematic mutation set, 2 on a scale of 1 to 3, where 3 indicates the highest sensitivity; sensitivity similar to a slt2 nul PMID:26341223
- RCR1: null, classical genetics PMID:15590673
- RCY1: null, systematic mutation set, 3 on a scale of 1 to 3, where 3 indicates the highest sensitivity; sensitivity > slt2 null PMID:26341223
- RGA1 (GTPase-activating protein RGA1): null, systematic mutation set, 3 on a scale of 1 to 3, where 3 indicates the highest sensitivity; sensitivity > slt2 null PMID:26341223
- RGP1: null, systematic mutation set, 2 on a scale of 1 to 3, where 3 indicates the highest sensitivity; sensitivity similar to a slt2 nul PMID:26341223
- RHO1 (Rho family GTPase RHO1): reduction of function, classical genetics, very sensitive to growth on plates with Congo red at 25, 30 and 37 deg C PMID:32800898
- RHO5: overexpression, classical genetics PMID:12118069
- RIC1: null, systematic mutation set, 3 on a scale of 1 to 3, where 3 indicates the highest sensitivity; sensitivity > slt2 null PMID:26341223
- RIM1 (Rim1p): null, systematic mutation set, 2 on a scale of 1 to 3, where 3 indicates the highest sensitivity; sensitivity similar to a slt2 nul PMID:26341223
- RMI1: null, systematic mutation set, 1 on a scale of 1 to 3, where 3 indicates the highest sensitivity; growth < wt but > slt2 null PMID:26341223
- RNT1: null, classical genetics PMID:22576366
- ROT2: null, classical genetics PMID:22862919
- ROX1: null, systematic mutation set, 1 on a scale of 1 to 3, where 3 indicates the highest sensitivity; growth < wt but > slt2 null PMID:26341223
- ROX3: null, systematic mutation set, 2 on a scale of 1 to 3, where 3 indicates the highest sensitivity; sensitivity similar to a slt2 nul PMID:26341223
- RPA49: null, systematic mutation set, 3 on a scale of 1 to 3, where 3 indicates the highest sensitivity; sensitivity > slt2 null PMID:26341223
- RPB2: null, classical genetics PMID:27112564
- RPB4: null, systematic mutation set, 2 on a scale of 1 to 3, where 3 indicates the highest sensitivity; sensitivity similar to a slt2 nul PMID:26341223
- RPL13A: null, systematic mutation set, 1 on a scale of 1 to 3, where 3 indicates the highest sensitivity; growth < wt but > slt2 null PMID:26341223
- RPL14A: null, systematic mutation set, 2 on a scale of 1 to 3, where 3 indicates the highest sensitivity; sensitivity similar to a slt2 nul PMID:26341223
- RPL16B: null, systematic mutation set, 2 on a scale of 1 to 3, where 3 indicates the highest sensitivity; sensitivity similar to a slt2 nul PMID:26341223
- RPL19B: null, systematic mutation set, 3 on a scale of 1 to 3, where 3 indicates the highest sensitivity; sensitivity > slt2 null PMID:26341223
- RPL20A: null, systematic mutation set, 2 on a scale of 1 to 3, where 3 indicates the highest sensitivity; sensitivity similar to a slt2 nul PMID:26341223
- RPL21A: null, systematic mutation set, 3 on a scale of 1 to 3, where 3 indicates the highest sensitivity; sensitivity > slt2 null PMID:26341223
- RPL21B (60S ribosomal protein eL21 RPL21B): null, systematic mutation set, 1 on a scale of 1 to 3, where 3 indicates the highest sensitivity; growth < wt but > slt2 null PMID:26341223
- RPL22A: null, systematic mutation set, 3 on a scale of 1 to 3, where 3 indicates the highest sensitivity; sensitivity > slt2 null PMID:26341223
- RPL31A: null, systematic mutation set, 1 on a scale of 1 to 3, where 3 indicates the highest sensitivity; growth < wt but > slt2 null PMID:26341223
- RPL35A (60S ribosomal protein uL29 RPL35A): null, systematic mutation set, 2 on a scale of 1 to 3, where 3 indicates the highest sensitivity; sensitivity similar to a slt2 nul PMID:26341223
- RPL40A (ubiquitin-60S ribosomal protein eL40 RPL40A fusion protein): null, systematic mutation set, 1 on a scale of 1 to 3, where 3 indicates the highest sensitivity; growth < wt but > slt2 null PMID:26341223
- RPL6B: null, systematic mutation set, 1 on a scale of 1 to 3, where 3 indicates the highest sensitivity; growth < wt but > slt2 null PMID:26341223
- RPL8B (60S ribosomal protein eL8 RPL8B): null, systematic mutation set, 1 on a scale of 1 to 3, where 3 indicates the highest sensitivity; growth < wt but > slt2 null PMID:26341223
- RPN10: null, systematic mutation set, 1 on a scale of 1 to 3, where 3 indicates the highest sensitivity; growth < wt but > slt2 null PMID:26341223
- RPP2A: null, systematic mutation set, 2 on a scale of 1 to 3, where 3 indicates the highest sensitivity; sensitivity similar to a slt2 nul PMID:26341223
- RPS0B: null, systematic mutation set, 2 on a scale of 1 to 3, where 3 indicates the highest sensitivity; sensitivity similar to a slt2 nul PMID:26341223
- RPS10A: null, systematic mutation set, 2 on a scale of 1 to 3, where 3 indicates the highest sensitivity; sensitivity similar to a slt2 nul PMID:26341223
- RPS11A: null, systematic mutation set, 2 on a scale of 1 to 3, where 3 indicates the highest sensitivity; sensitivity similar to a slt2 nul PMID:26341223
- RPS11B: null, systematic mutation set, 1 on a scale of 1 to 3, where 3 indicates the highest sensitivity; growth < wt but > slt2 null PMID:26341223
- RPS16A: null, systematic mutation set, 1 on a scale of 1 to 3, where 3 indicates the highest sensitivity; growth < wt but > slt2 null PMID:26341223
- RPS17A: null, systematic mutation set, 2 on a scale of 1 to 3, where 3 indicates the highest sensitivity; sensitivity similar to a slt2 nul PMID:26341223
- RPS18A: null, systematic mutation set, 1 on a scale of 1 to 3, where 3 indicates the highest sensitivity; growth < wt but > slt2 null PMID:26341223
- RPS1B: null, systematic mutation set, 3 on a scale of 1 to 3, where 3 indicates the highest sensitivity; sensitivity > slt2 null PMID:26341223
- RPS21A: null, systematic mutation set, 1 on a scale of 1 to 3, where 3 indicates the highest sensitivity; growth < wt but > slt2 null PMID:26341223
- RPS23B: null, systematic mutation set, 2 on a scale of 1 to 3, where 3 indicates the highest sensitivity; sensitivity similar to a slt2 nul PMID:26341223
- RPS24A: null, systematic mutation set, 2 on a scale of 1 to 3, where 3 indicates the highest sensitivity; sensitivity similar to a slt2 nul PMID:26341223
- RPS25A (40S ribosomal protein eS25 RPS25A): null, systematic mutation set, 1 on a scale of 1 to 3, where 3 indicates the highest sensitivity; growth < wt but > slt2 null PMID:26341223
- RPS29A: null, systematic mutation set, 2 on a scale of 1 to 3, where 3 indicates the highest sensitivity; sensitivity similar to a slt2 nul PMID:26341223
- RPS4B: null, systematic mutation set, 1 on a scale of 1 to 3, where 3 indicates the highest sensitivity; growth < wt but > slt2 null PMID:26341223
- RPS6A: null, systematic mutation set, 2 on a scale of 1 to 3, where 3 indicates the highest sensitivity; sensitivity similar to a slt2 nul PMID:26341223
- RRD1: null, systematic mutation set, 1 on a scale of 1 to 3, where 3 indicates the highest sensitivity; growth < wt but > slt2 null PMID:26341223
- RRP6: conditional, classical genetics PMID:33439673; null, classical genetics, permissive temperature (30°C), hypersensitive; growth significantly restored by addition of 1M sorbitol PMID:33439673
- RSA1 (Rsa1p): null, systematic mutation set, 1 on a scale of 1 to 3, where 3 indicates the highest sensitivity; growth < wt but > slt2 null PMID:26341223
- RTF1: null, systematic mutation set, 1 on a scale of 1 to 3, where 3 indicates the highest sensitivity; growth < wt but > slt2 null PMID:26341223
- RTG2: null, systematic mutation set, 2 on a scale of 1 to 3, where 3 indicates the highest sensitivity; sensitivity similar to a slt2 nul PMID:26341223
- RTS1: null, systematic mutation set, 3 on a scale of 1 to 3, where 3 indicates the highest sensitivity; sensitivity > slt2 null PMID:26341223
- RTT101: null, classical genetics PMID:25534857
- RTT103: null, systematic mutation set, 2 on a scale of 1 to 3, where 3 indicates the highest sensitivity; sensitivity similar to a slt2 nul PMID:26341223
- RTT109: null, systematic mutation set, 3 on a scale of 1 to 3, where 3 indicates the highest sensitivity; sensitivity > slt2 null PMID:26341223
- RUD3: null, systematic mutation set, 2 on a scale of 1 to 3, where 3 indicates the highest sensitivity; sensitivity similar to a slt2 nul PMID:26341223
- RVS167: null, systematic mutation set, 1 on a scale of 1 to 3, where 3 indicates the highest sensitivity; growth < wt but > slt2 null PMID:26341223
- SAC1: null, systematic mutation set, 2 on a scale of 1 to 3, where 3 indicates the highest sensitivity; sensitivity similar to a slt2 nul PMID:26341223
- SAC6: null, systematic mutation set, 2 on a scale of 1 to 3, where 3 indicates the highest sensitivity; sensitivity similar to a slt2 nul PMID:26341223
- SAC7: null, systematic mutation set, 2 on a scale of 1 to 3, where 3 indicates the highest sensitivity; sensitivity similar to a slt2 nul PMID:26341223
- SBE2: null, systematic mutation set, 2 on a scale of 1 to 3, where 3 indicates the highest sensitivity; sensitivity similar to a slt2 nul PMID:26341223
- SCP160: null, systematic mutation set, 2 on a scale of 1 to 3, where 3 indicates the highest sensitivity; sensitivity similar to a slt2 nul PMID:26341223
- SCW10 (putative family 17 glucosidase): null, classical genetics PMID:15470100
- SCW4: null, classical genetics PMID:15470100
- SDC1: null, systematic mutation set, 2 on a scale of 1 to 3, where 3 indicates the highest sensitivity; sensitivity similar to a slt2 nul PMID:26341223
- SDS3: null, systematic mutation set, 2 on a scale of 1 to 3, where 3 indicates the highest sensitivity; sensitivity similar to a slt2 nul PMID:26341223
